PMC4162954-12864 2014 6430 MOESM3 ESM.xlsx-Commonly Deregulated Genes-Genes Deregulated In Both 2102Ep And NTera-2 Cells After SOX2 Knock-Down FDR-corrected P-value 0 05
Homo sapiens, Enrichr library Rummagene signatures

Study: PMC4162954
Set type: gene sets mined from supplementary tables of open-access papers
Resource: https://rummagene.com/

Labelled down (58):
PHC1, LGR5, TIMP4, CALB1, CFC1, ALPK2, TMEM266, IQSEC2, LRRTM1, AHNAK, NRP1, GAD1, LEF1, CFAP95, HAND1, NANOG, AK4, RGS5, MBNL3, CFC1B, PRTG, HHLA1, SNAI2, CCDC172, BMP2,
NTF3, PRDM14, NR5A2, PLXNA2, EDIL3, PIPOX, DKK1, AK4P3, VSNL1, MIXL1, NANOGP8, NTS, FSHR, APLNR, SEMG1, ZNF483, NANOGP1, PRUNE2, SEMG2, GPR160, PLAAT3, LHFPL4, ATP2B4, EOMES, DUSP6,
SAMHD1, SHC3, TLR4, CA11, NFE2L3, SHISA3, CER1, WLS
